Set: AMCINONIDE
Species: Homo sapiens
Database: Harmonizome dataset DGIdb Drug Targets 2026
Description: A corticosteroid that has formula C28H35FO7. (Chemical Entities of Biological Interest Ontology, CHEBI_31199)
Link: https://dgidb.org/results?searchType=drug&searchTerms=AMCINONIDE
Set type: drug
Association: protein-drug associations by data aggregation and curation
Measurement: association by data aggregation

Genes (7):
- ANXA1 (annexin A1)
- NR3C1 (nuclear receptor subfamily 3 group C member 1)
- NPSR1 (neuropeptide S receptor 1)
- HIF1A (hypoxia inducible factor 1 subunit alpha)
- IDH1 (isocitrate dehydrogenase (NADP(+)) 1)
- GMNN (geminin DNA replication inhibitor)
- AR (androgen receptor)
